Organism: Escherichia coli K-12 MG1655
Source: iModulonDB, dataset precise278
Method: independent component analysis of an RNA expression compendium
Expression variance explained: 0.00%

Member genes:
- entC (b0593): isochorismate synthase EntC [Coenzyme transport and metabolism]
- yneG (b1523): conserved protein YneG [Function unknown]
- glsB (b1524): glutaminase 2 [Amino acid transport and metabolism]
- sad (b1525): NAD(+)-dependent succinate semialdehyde dehydrogenase [Energy production and conversion]
- proQ (b1831): RNA chaperone ProQ [Signal transduction mechanisms]

iModulon: YneJ iModulon
Function: Unknown Function
Category: Regulator Discovery
